Gonadal endothelial cell, Fetal gonad
Homo sapiens, CellMarker 2.0

Cell Ontology: CL:0000115
Papers: Single-Cell RNA-Seq Analysis Maps Development of Human Germline Cells and Gonadal Niche Interactions. Cell stem cell 2017 (PMID 28457750)
Tissue: Fetal gonad
Condition: normal

Marker genes (480):
- ORAI2: single-cell sequencing (PMID 28457750)
- TP53I11: single-cell sequencing (PMID 28457750)
- CHPF2: single-cell sequencing (PMID 28457750)
- GALNT18: single-cell sequencing (PMID 28457750)
- ETS2: single-cell sequencing (PMID 28457750)
- ANGPTL4: single-cell sequencing (PMID 28457750)
- NRP1: single-cell sequencing (PMID 28457750)
- COTL1: single-cell sequencing (PMID 28457750)
- RGS5 (regulator of G protein signaling 5): single-cell sequencing (PMID 28457750)
- GPR161: single-cell sequencing (PMID 28457750)
- ADM: single-cell sequencing (PMID 28457750)
- FOXC1: single-cell sequencing (PMID 28457750)
- DOCK9: single-cell sequencing (PMID 28457750)
- CCPG1: single-cell sequencing (PMID 28457750)
- CDC42EP1: single-cell sequencing (PMID 28457750)
- NFAT5: single-cell sequencing (PMID 28457750)
- TAGLN2 (transgelin 2): single-cell sequencing (PMID 28457750)
- PFN1: single-cell sequencing (PMID 28457750)
- WASHC4: reported as KIAA1033; single-cell sequencing (PMID 28457750)
- S100A16 (S100 calcium binding protein A16): single-cell sequencing (PMID 28457750)
- SASH1 (SAM and SH3 domain containing 1): single-cell sequencing (PMID 28457750)
- ELK3: single-cell sequencing (PMID 28457750)
- CYP26B1: single-cell sequencing (PMID 28457750)
- TGFBR2 (transforming growth factor beta receptor 2): single-cell sequencing (PMID 28457750)
- BLCAP: single-cell sequencing (PMID 28457750)
- DPAGT1: single-cell sequencing (PMID 28457750)
- FRG1: single-cell sequencing (PMID 28457750)
- NEAT1: single-cell sequencing (PMID 28457750)
- BIK: single-cell sequencing (PMID 28457750)
- ARHGAP28: single-cell sequencing (PMID 28457750)
- LRP5: single-cell sequencing (PMID 28457750)
- MAML2 (mastermind like transcriptional coactivator 2): single-cell sequencing (PMID 28457750)
- IGF2BP2: single-cell sequencing (PMID 28457750)
- GTPBP2: single-cell sequencing (PMID 28457750)
- FBLIM1: single-cell sequencing (PMID 28457750)
- ASAP1: single-cell sequencing (PMID 28457750)
- IRF2BPL: single-cell sequencing (PMID 28457750)
- CD24: single-cell sequencing (PMID 28457750)
- CTDSP2: single-cell sequencing (PMID 28457750)
- LUZP1: single-cell sequencing (PMID 28457750)
- GDPD5: single-cell sequencing (PMID 28457750)
- TLNRD1: reported as MESDC1; single-cell sequencing (PMID 28457750)
- AGO4: single-cell sequencing (PMID 28457750)
- VAV3 (vav guanine nucleotide exchange factor 3): single-cell sequencing (PMID 28457750)
- CLIC1: single-cell sequencing (PMID 28457750)
- S100A11: single-cell sequencing (PMID 28457750)
- LDB2: single-cell sequencing (PMID 28457750)
- MMS22L (MMS22 like, DNA repair protein): single-cell sequencing (PMID 28457750)
- SLC12A7: single-cell sequencing (PMID 28457750)
- BUB1: single-cell sequencing (PMID 28457750)
- APP: single-cell sequencing (PMID 28457750)
- MRPL52: single-cell sequencing (PMID 28457750)
- PIP5K1C: single-cell sequencing (PMID 28457750)
- PLXNA2: single-cell sequencing (PMID 28457750)
- THEM6 (thioesterase superfamily member 6): single-cell sequencing (PMID 28457750)
- SPTBN1 (spectrin beta, non-erythrocytic 1): single-cell sequencing (PMID 28457750)
- RAB4A: single-cell sequencing (PMID 28457750)
- PREX1 (phosphatidylinositol-3,4,5-trisphosphate dependent Rac exchange factor 1): single-cell sequencing (PMID 28457750)
- STIM2: single-cell sequencing (PMID 28457750)
- TP53TG1: single-cell sequencing (PMID 28457750)
- INKA1: reported as FAM212A; single-cell sequencing (PMID 28457750)
- B4GALT6: single-cell sequencing (PMID 28457750)
- CDCA5: single-cell sequencing (PMID 28457750)
- LBR: single-cell sequencing (PMID 28457750)
- SMTN: single-cell sequencing (PMID 28457750)
- RALGAPA2: single-cell sequencing (PMID 28457750)
- ZKSCAN8: single-cell sequencing (PMID 28457750)
- USB1: single-cell sequencing (PMID 28457750)
- WWTR1: single-cell sequencing (PMID 28457750)
- MIDN: single-cell sequencing (PMID 28457750)
- SBDSP1: single-cell sequencing (PMID 28457750)
- CTTNBP2 (cortactin binding protein 2): single-cell sequencing (PMID 28457750)
- JAM3: single-cell sequencing (PMID 28457750)
- TP53: single-cell sequencing (PMID 28457750)
- PDLIM7: single-cell sequencing (PMID 28457750)
- EGFL7: single-cell sequencing (PMID 28457750)
- ENG: single-cell sequencing (PMID 28457750)
- SH2B3: single-cell sequencing (PMID 28457750)
- ADAMTS7: single-cell sequencing (PMID 28457750)
- SHANK3: single-cell sequencing (PMID 28457750)
- TJP1: single-cell sequencing (PMID 28457750)
- LIMCH1: single-cell sequencing (PMID 28457750)
- FRMD4A: single-cell sequencing (PMID 28457750)
- MDK: single-cell sequencing (PMID 28457750)
- CDCA8 (cell division cycle associated 8): single-cell sequencing (PMID 28457750)
- CSRP2: single-cell sequencing (PMID 28457750)
- EPHB4: single-cell sequencing (PMID 28457750)
- ZSWIM6: single-cell sequencing (PMID 28457750)
- LRP11: single-cell sequencing (PMID 28457750)
- ADAMTS9: single-cell sequencing (PMID 28457750)
- CYYR1: single-cell sequencing (PMID 28457750)
- VAMP5: single-cell sequencing (PMID 28457750)
- KIF3C: single-cell sequencing (PMID 28457750)
- EFNA5 (ephrin A5): single-cell sequencing (PMID 28457750)
- LRRC32 (leucine rich repeat containing 32): single-cell sequencing (PMID 28457750)
- CHEK2: single-cell sequencing (PMID 28457750)
- SNRK: single-cell sequencing (PMID 28457750)
- FDX1: single-cell sequencing (PMID 28457750)
- TTLL5: single-cell sequencing (PMID 28457750)
- SMAP2: single-cell sequencing (PMID 28457750)
- SLC27A3: single-cell sequencing (PMID 28457750)
- NARF: single-cell sequencing (PMID 28457750)
- DAB2IP: single-cell sequencing (PMID 28457750)
- PPM1G: single-cell sequencing (PMID 28457750)
- RGL1: single-cell sequencing (PMID 28457750)
- UBE2C: single-cell sequencing (PMID 28457750)
- KDR: single-cell sequencing (PMID 28457750)
- NOTCH1: single-cell sequencing (PMID 28457750)
- RACGAP1: single-cell sequencing (PMID 28457750)
- RPS6KA2: single-cell sequencing (PMID 28457750)
- AIF1: single-cell sequencing (PMID 28457750)
- ITGA8: single-cell sequencing (PMID 28457750)
- MYO5C: single-cell sequencing (PMID 28457750)
- SGO2: reported as SGOL2; single-cell sequencing (PMID 28457750)
- NAV3 (neuron navigator 3): single-cell sequencing (PMID 28457750)
- EDIL3: single-cell sequencing (PMID 28457750)
- NET1: single-cell sequencing (PMID 28457750)
- CROCCP2: single-cell sequencing (PMID 28457750)
- TMSB4X: single-cell sequencing (PMID 28457750)
- KIT: single-cell sequencing (PMID 28457750)
- MYO1B: single-cell sequencing (PMID 28457750)
- CCN2: reported as CTGF; single-cell sequencing (PMID 28457750)
- RAPH1: single-cell sequencing (PMID 28457750)
- PDE8A: single-cell sequencing (PMID 28457750)
- CPNE2: single-cell sequencing (PMID 28457750)
- CTDSPL: single-cell sequencing (PMID 28457750)
- RNF185: single-cell sequencing (PMID 28457750)
- ZNF267: single-cell sequencing (PMID 28457750)
- PCDH17: single-cell sequencing (PMID 28457750)
- SMAD1: single-cell sequencing (PMID 28457750)
- SRD5A3: single-cell sequencing (PMID 28457750)
- CDC37: single-cell sequencing (PMID 28457750)
- PRCP: single-cell sequencing (PMID 28457750)
- CALM1: single-cell sequencing (PMID 28457750)
- MAN1A1: single-cell sequencing (PMID 28457750)
- ZNF250: single-cell sequencing (PMID 28457750)
- ITPRID2: reported as SSFA2; single-cell sequencing (PMID 28457750)
- RBMS1: single-cell sequencing (PMID 28457750)
- NR2F1-AS1: single-cell sequencing (PMID 28457750)
- TAB1: single-cell sequencing (PMID 28457750)
- RAPGEF5: single-cell sequencing (PMID 28457750)
- TM4SF1: single-cell sequencing (PMID 28457750)
- ARHGEF3: single-cell sequencing (PMID 28457750)
- SMAGP: single-cell sequencing (PMID 28457750)
- GYPC: single-cell sequencing (PMID 28457750)
- SNCG: single-cell sequencing (PMID 28457750)
- ID3: single-cell sequencing (PMID 28457750)
- ITM2A: single-cell sequencing (PMID 28457750)
- ARHGAP29: single-cell sequencing (PMID 28457750)
- LIMD2: single-cell sequencing (PMID 28457750)
- CAVIN1: reported as PTRF; single-cell sequencing (PMID 28457750)
- PTPRE: single-cell sequencing (PMID 28457750)
- FKBP1A: single-cell sequencing (PMID 28457750)
- FMNL3: single-cell sequencing (PMID 28457750)
- ITGA9: single-cell sequencing (PMID 28457750)
- FXYD5: single-cell sequencing (PMID 28457750)
- GGT5: single-cell sequencing (PMID 28457750)
- RNASEH2A: single-cell sequencing (PMID 28457750)
- TRAF3IP2: single-cell sequencing (PMID 28457750)
- HPGD: single-cell sequencing (PMID 28457750)
- ICA1: single-cell sequencing (PMID 28457750)
- FSTL1: single-cell sequencing (PMID 28457750)
- SLC9D1: single-cell sequencing (PMID 28457750)
- POLE4: single-cell sequencing (PMID 28457750)
- CCDC85A: single-cell sequencing (PMID 28457750)
- PEA15 (proliferation and apoptosis adaptor protein 15): single-cell sequencing (PMID 28457750)
- DENND3: single-cell sequencing (PMID 28457750)
- CD200: single-cell sequencing (PMID 28457750)
- LAPTM5: single-cell sequencing (PMID 28457750)
- FBXL7: single-cell sequencing (PMID 28457750)
- TMEM184B: single-cell sequencing (PMID 28457750)
- KMT5A: reported as SETD8; single-cell sequencing (PMID 28457750)
- ACP2: single-cell sequencing (PMID 28457750)
- SP100: single-cell sequencing (PMID 28457750)
- GNAS: single-cell sequencing (PMID 28457750)
- PNP: single-cell sequencing (PMID 28457750)
- RAP2A: single-cell sequencing (PMID 28457750)
- FAM107B: single-cell sequencing (PMID 28457750)
- ITPRIP: single-cell sequencing (PMID 28457750)
- PLD2: single-cell sequencing (PMID 28457750)
- RAP2C: single-cell sequencing (PMID 28457750)
- LIG1: single-cell sequencing (PMID 28457750)
- S100A13: single-cell sequencing (PMID 28457750)
- TIPE1: single-cell sequencing (PMID 28457750)
- SPRY1: single-cell sequencing (PMID 28457750)
- BID (BH3 interacting domain death agonist): single-cell sequencing (PMID 28457750)
- LAMA4: single-cell sequencing (PMID 28457750)
- RALB: single-cell sequencing (PMID 28457750)
- MAN2C1: single-cell sequencing (PMID 28457750)
- IGF2BP1: single-cell sequencing (PMID 28457750)
- PGM2L1: single-cell sequencing (PMID 28457750)
- SPAG9: single-cell sequencing (PMID 28457750)
- HLA-E: single-cell sequencing (PMID 28457750)
- DNAJC21: single-cell sequencing (PMID 28457750)
- KLF6: single-cell sequencing (PMID 28457750)
- NRP2: single-cell sequencing (PMID 28457750)
- VTI1B: single-cell sequencing (PMID 28457750)
- SELENON (selenoprotein N): reported as SEPN1; single-cell sequencing (PMID 28457750)
- EMCN: single-cell sequencing (PMID 28457750)
- TIMP3: single-cell sequencing (PMID 28457750)
- ARRB1: single-cell sequencing (PMID 28457750)
- CREB5: single-cell sequencing (PMID 28457750)
- MEF2C: single-cell sequencing (PMID 28457750)
- RDX: single-cell sequencing (PMID 28457750)
- EFNB2: single-cell sequencing (PMID 28457750)
- PRKAB1: single-cell sequencing (PMID 28457750)
- ST6GAL1: single-cell sequencing (PMID 28457750)
- LRRFIP1: single-cell sequencing (PMID 28457750)
- LIPA: single-cell sequencing (PMID 28457750)
- PLAT (plasminogen activator, tissue type): single-cell sequencing (PMID 28457750)
- INAFM2: single-cell sequencing (PMID 28457750)
- SMG5: single-cell sequencing (PMID 28457750)
- PXDN: single-cell sequencing (PMID 28457750)
- STON2: single-cell sequencing (PMID 28457750)
- TCIRG1: single-cell sequencing (PMID 28457750)
- SCO1: single-cell sequencing (PMID 28457750)
- SH3TC1: single-cell sequencing (PMID 28457750)
- F2R: single-cell sequencing (PMID 28457750)
- BCHE: single-cell sequencing (PMID 28457750)
- OLFML3: single-cell sequencing (PMID 28457750)
- PRDM4: single-cell sequencing (PMID 28457750)
- CARD8: single-cell sequencing (PMID 28457750)
- LOC100294145: single-cell sequencing (PMID 28457750)
- POGLUT2: reported as KDELC1; single-cell sequencing (PMID 28457750)
- RAPGEF6: single-cell sequencing (PMID 28457750)
- WIPI1: single-cell sequencing (PMID 28457750)
- RAB31: single-cell sequencing (PMID 28457750)
- PIM3: single-cell sequencing (PMID 28457750)
- TNFRSF1A: single-cell sequencing (PMID 28457750)
- TUBB6: single-cell sequencing (PMID 28457750)
- PMEPA1: single-cell sequencing (PMID 28457750)
- TMEM37: single-cell sequencing (PMID 28457750)
- TLE1: single-cell sequencing (PMID 28457750)
- EPB41L2 (erythrocyte membrane protein band 4.1 like 2): single-cell sequencing (PMID 28457750)
- HMGA2: single-cell sequencing (PMID 28457750)
- CSRP1: single-cell sequencing (PMID 28457750)
- CALML4: single-cell sequencing (PMID 28457750)
- GPATCH11: single-cell sequencing (PMID 28457750)
- SPIN4: single-cell sequencing (PMID 28457750)
- SHC1: single-cell sequencing (PMID 28457750)
- THY1: single-cell sequencing (PMID 28457750)
- FZD4 (frizzled class receptor 4): single-cell sequencing (PMID 28457750)
- NFIB: single-cell sequencing (PMID 28457750)
- MEIS2: single-cell sequencing (PMID 28457750)
- HSPBAP1 (HSPB1 associated protein 1): single-cell sequencing (PMID 28457750)
- VIM: single-cell sequencing (PMID 28457750)
- FAM234B: reported as KIAA1467; single-cell sequencing (PMID 28457750)
- CDCA7: single-cell sequencing (PMID 28457750)
- HEIH: single-cell sequencing (PMID 28457750)
- ZEB1 (zinc finger E-box binding homeobox 1): single-cell sequencing (PMID 28457750)
- ZDHHC7: single-cell sequencing (PMID 28457750)
- WARS1: reported as WARS; single-cell sequencing (PMID 28457750)
- TEK: single-cell sequencing (PMID 28457750)
- REPIN1: single-cell sequencing (PMID 28457750)
- LPAR6: single-cell sequencing (PMID 28457750)
- VASH1: single-cell sequencing (PMID 28457750)
- CHST15: single-cell sequencing (PMID 28457750)
- CDK2AP1: single-cell sequencing (PMID 28457750)
- TRMT10A: single-cell sequencing (PMID 28457750)
- PGAP6 (post-GPI attachment to proteins 6): reported as TMEM8A; single-cell sequencing (PMID 28457750)
- EDN1: single-cell sequencing (PMID 28457750)
- FCGRT: single-cell sequencing (PMID 28457750)
- RTL3: reported as MAR3; single-cell sequencing (PMID 28457750)
- RHOJ: single-cell sequencing (PMID 28457750)
- THSD1: single-cell sequencing (PMID 28457750)
- MAP4K2: single-cell sequencing (PMID 28457750)
- FSCN1: single-cell sequencing (PMID 28457750)
- INF2: single-cell sequencing (PMID 28457750)
- TMEM237 (transmembrane protein 237): single-cell sequencing (PMID 28457750)
- STING1: reported as TMEM173; single-cell sequencing (PMID 28457750)
- ITGA5: single-cell sequencing (PMID 28457750)
- ADD3: single-cell sequencing (PMID 28457750)
- DAB2 (DAB adaptor protein 2): single-cell sequencing (PMID 28457750)
- CCN1: reported as CYR61; single-cell sequencing (PMID 28457750)
- CCDC167: single-cell sequencing (PMID 28457750)
- LAMB1: single-cell sequencing (PMID 28457750)
- ABCG1: single-cell sequencing (PMID 28457750)
- MAP4K4: single-cell sequencing (PMID 28457750)
- TSPAN18: single-cell sequencing (PMID 28457750)
- MAP3K3: single-cell sequencing (PMID 28457750)
- TUBB2B: single-cell sequencing (PMID 28457750)
- DIMT1: single-cell sequencing (PMID 28457750)
- TMEM88: single-cell sequencing (PMID 28457750)
- MARCKS: single-cell sequencing (PMID 28457750)
- BIN3: single-cell sequencing (PMID 28457750)
- HIPK2: single-cell sequencing (PMID 28457750)
- CKS1B: single-cell sequencing (PMID 28457750)
- RARB: single-cell sequencing (PMID 28457750)
- COL5A2 (collagen type V alpha 2 chain): single-cell sequencing (PMID 28457750)
- ELOVL1: single-cell sequencing (PMID 28457750)
- MAST4: single-cell sequencing (PMID 28457750)
- PLEKHO2: single-cell sequencing (PMID 28457750)
- REL: single-cell sequencing (PMID 28457750)
- NAV1: single-cell sequencing (PMID 28457750)
- FKBP5: single-cell sequencing (PMID 28457750)
- TUBA1C: single-cell sequencing (PMID 28457750)
- WIPF1: single-cell sequencing (PMID 28457750)
- NFKB1: single-cell sequencing (PMID 28457750)
- RTKN: single-cell sequencing (PMID 28457750)
- DIP2B (DIP2 acetate--CoA ligase B (putative)): single-cell sequencing (PMID 28457750)
- TP53I3: single-cell sequencing (PMID 28457750)
- PDK4: single-cell sequencing (PMID 28457750)
- IGFBP4: single-cell sequencing (PMID 28457750)
- RGS3 (regulator of G protein signaling 3): single-cell sequencing (PMID 28457750)
- PRR5 (proline rich 5): single-cell sequencing (PMID 28457750)
- DIPK1B: reported as FAM69B; single-cell sequencing (PMID 28457750)
- CYBA: single-cell sequencing (PMID 28457750)
- BAZ1A: single-cell sequencing (PMID 28457750)
- GNL1: single-cell sequencing (PMID 28457750)
- HAPLN3: single-cell sequencing (PMID 28457750)
- NHERF2: single-cell sequencing (PMID 28457750)
- TMEM44: single-cell sequencing (PMID 28457750)
- PLS3: single-cell sequencing (PMID 28457750)
- MTSS1: single-cell sequencing (PMID 28457750)
- SOCS3: single-cell sequencing (PMID 28457750)
- TIMELESS (timeless circadian regulator): single-cell sequencing (PMID 28457750)
- ETV6: single-cell sequencing (PMID 28457750)
- PTPRM: single-cell sequencing (PMID 28457750)
- ZNF667: single-cell sequencing (PMID 28457750)
- GRB10: single-cell sequencing (PMID 28457750)
- PXN: single-cell sequencing (PMID 28457750)
- PIGK: single-cell sequencing (PMID 28457750)
- TRIM44: single-cell sequencing (PMID 28457750)
- ACTB (actin beta): single-cell sequencing (PMID 28457750)
- BZW2: single-cell sequencing (PMID 28457750)
- GUSB: single-cell sequencing (PMID 28457750)
- OAS1: single-cell sequencing (PMID 28457750)
- DIXDC1 (DIX domain containing 1): single-cell sequencing (PMID 28457750)
- MAN2A1: single-cell sequencing (PMID 28457750)
- HOMER3: single-cell sequencing (PMID 28457750)
- TFPI: single-cell sequencing (PMID 28457750)
- SKAP2: single-cell sequencing (PMID 28457750)
- RASIP1: single-cell sequencing (PMID 28457750)
- CDYL: single-cell sequencing (PMID 28457750)
- HMGA1: single-cell sequencing (PMID 28457750)
- DCTN5: single-cell sequencing (PMID 28457750)
- PHLDB2: single-cell sequencing (PMID 28457750)
- GATA3: single-cell sequencing (PMID 28457750)
- JUP: single-cell sequencing (PMID 28457750)
- NR2F2: single-cell sequencing (PMID 28457750)
- HEY1: single-cell sequencing (PMID 28457750)
- MAP3K11: single-cell sequencing (PMID 28457750)
- GAB1: single-cell sequencing (PMID 28457750)
- TSPAN4: single-cell sequencing (PMID 28457750)
- C1orf21: single-cell sequencing (PMID 28457750)
- PLVAP: single-cell sequencing (PMID 28457750)
- SMIM13: single-cell sequencing (PMID 28457750)
- ST3GAL6: single-cell sequencing (PMID 28457750)
- TTC28: single-cell sequencing (PMID 28457750)
- FLRT2: single-cell sequencing (PMID 28457750)
- PELI2: single-cell sequencing (PMID 28457750)
- EFNA1: single-cell sequencing (PMID 28457750)
- FNBP1: single-cell sequencing (PMID 28457750)
- LOC145783: single-cell sequencing (PMID 28457750)
- MMP16: single-cell sequencing (PMID 28457750)
- TMEM204: single-cell sequencing (PMID 28457750)
- AMOTL1: single-cell sequencing (PMID 28457750)
- GTF3A (general transcription factor IIIA): single-cell sequencing (PMID 28457750)
- SSH1: single-cell sequencing (PMID 28457750)
- PALD1: single-cell sequencing (PMID 28457750)
- BRD9: single-cell sequencing (PMID 28457750)
- BCAP29: single-cell sequencing (PMID 28457750)
- CSRNP3: single-cell sequencing (PMID 28457750)
- DGKZ: single-cell sequencing (PMID 28457750)
- SEMA6A (semaphorin 6A): single-cell sequencing (PMID 28457750)
- GNG11: single-cell sequencing (PMID 28457750)
- HOXA6: single-cell sequencing (PMID 28457750)
- ANGPT1: single-cell sequencing (PMID 28457750)
- H1-10: reported as H1FX; single-cell sequencing (PMID 28457750)
- RALA: single-cell sequencing (PMID 28457750)
- CCDC85B (coiled-coil domain containing 85B): single-cell sequencing (PMID 28457750)
- TPST2: single-cell sequencing (PMID 28457750)
- TANC2: single-cell sequencing (PMID 28457750)
- PDE4B: single-cell sequencing (PMID 28457750)
- UTRN: single-cell sequencing (PMID 28457750)
- BIRC5: single-cell sequencing (PMID 28457750)
- GRK2 (G protein-coupled receptor kinase 2): reported as ADRBK1; single-cell sequencing (PMID 28457750)
- PPM1F: single-cell sequencing (PMID 28457750)
- ANP32E: single-cell sequencing (PMID 28457750)
- ANXA2: single-cell sequencing (PMID 28457750)
- FAM171A1: single-cell sequencing (PMID 28457750)
- KDM7A (lysine demethylase 7A): single-cell sequencing (PMID 28457750)
- ANKRD6: single-cell sequencing (PMID 28457750)
- EDNRB: single-cell sequencing (PMID 28457750)
- A2M: single-cell sequencing (PMID 28457750)
- LMO2: single-cell sequencing (PMID 28457750)
- LRIG3: single-cell sequencing (PMID 28457750)
- NUDT14 (nudix hydrolase 14): single-cell sequencing (PMID 28457750)
- ABHD2: single-cell sequencing (PMID 28457750)
- PLEKHA1 (pleckstrin homology domain containing A1): single-cell sequencing (PMID 28457750)
- NMRK1: single-cell sequencing (PMID 28457750)
- ASAP2: single-cell sequencing (PMID 28457750)
- HYAL2 (hyaluronidase 2): single-cell sequencing (PMID 28457750)
- RIN3: single-cell sequencing (PMID 28457750)
- HSPB1: single-cell sequencing (PMID 28457750)
- ATP8A1: single-cell sequencing (PMID 28457750)
- TBC1D1: single-cell sequencing (PMID 28457750)
- ANXA11: single-cell sequencing (PMID 28457750)
- PELI1: single-cell sequencing (PMID 28457750)
- CAPG: single-cell sequencing (PMID 28457750)
- MSN: single-cell sequencing (PMID 28457750)
- EGLN3: single-cell sequencing (PMID 28457750)
- MPDZ: single-cell sequencing (PMID 28457750)
- DUSP6: single-cell sequencing (PMID 28457750)
- ENTPD1: single-cell sequencing (PMID 28457750)
- IDH2: single-cell sequencing (PMID 28457750)
- AGAP6: single-cell sequencing (PMID 28457750)
- DOCK4 (dedicator of cytokinesis 4): single-cell sequencing (PMID 28457750)
- CCND1: single-cell sequencing (PMID 28457750)
- CMTM7: single-cell sequencing (PMID 28457750)
- NEDD9: single-cell sequencing (PMID 28457750)
- NUP50: single-cell sequencing (PMID 28457750)
- ZCCHC24: single-cell sequencing (PMID 28457750)
- MAGED2: single-cell sequencing (PMID 28457750)
- LOXL2 (lysyl oxidase like 2): single-cell sequencing (PMID 28457750)
- NID1: single-cell sequencing (PMID 28457750)
- PRKD2: single-cell sequencing (PMID 28457750)
- CHST12: single-cell sequencing (PMID 28457750)
- ETS1: single-cell sequencing (PMID 28457750)
- HOTAIRM1: single-cell sequencing (PMID 28457750)
- RAMP2: single-cell sequencing (PMID 28457750)
- POC5: single-cell sequencing (PMID 28457750)
- NT5DC2: single-cell sequencing (PMID 28457750)
- AKAP12: single-cell sequencing (PMID 28457750)
- LHFPL2: single-cell sequencing (PMID 28457750)
- ASB7: single-cell sequencing (PMID 28457750)
- C1QTNF3: single-cell sequencing (PMID 28457750)
- CD109: single-cell sequencing (PMID 28457750)
- ADAM15: single-cell sequencing (PMID 28457750)
- FHIP2A: reported as FAM160B1; single-cell sequencing (PMID 28457750)
- GRPEL2: single-cell sequencing (PMID 28457750)
- LIMS1: single-cell sequencing (PMID 28457750)
- XRCC4: single-cell sequencing (PMID 28457750)
- MCMBP: single-cell sequencing (PMID 28457750)
- NHSL1-AS1: single-cell sequencing (PMID 28457750)
- ID1: single-cell sequencing (PMID 28457750)
- CRIP2: single-cell sequencing (PMID 28457750)
- LOC100190986: single-cell sequencing (PMID 28457750)
- TNFAIP2 (TNF alpha induced protein 2): single-cell sequencing (PMID 28457750)
- PIP4K2A: single-cell sequencing (PMID 28457750)
- PGS1: single-cell sequencing (PMID 28457750)
- PLXND1: single-cell sequencing (PMID 28457750)
- HBP1: single-cell sequencing (PMID 28457750)
- PXDC1: single-cell sequencing (PMID 28457750)
- LRP10: single-cell sequencing (PMID 28457750)
- MTIF3: single-cell sequencing (PMID 28457750)
- YEATS2: single-cell sequencing (PMID 28457750)
- PMAIP1 (phorbol-12-myristate-13-acetate-induced protein 1): single-cell sequencing (PMID 28457750)
- NOSTRIN: single-cell sequencing (PMID 28457750)
- LAMC1: single-cell sequencing (PMID 28457750)
- DNMT1: single-cell sequencing (PMID 28457750)
- RFC3: single-cell sequencing (PMID 28457750)
- FN1: single-cell sequencing (PMID 28457750)
- KCNN3: single-cell sequencing (PMID 28457750)
- TFPI2: single-cell sequencing (PMID 28457750)
- TPP2: single-cell sequencing (PMID 28457750)
- ZNF521: single-cell sequencing (PMID 28457750)
- ARMCX2: single-cell sequencing (PMID 28457750)
- ARHGEF7: single-cell sequencing (PMID 28457750)
- NR2F1: single-cell sequencing (PMID 28457750)
- NTAN1: single-cell sequencing (PMID 28457750)
- EPHA2 (EPH receptor A2): single-cell sequencing (PMID 28457750)
- SLC41A3: single-cell sequencing (PMID 28457750)
- CALCRL: single-cell sequencing (PMID 28457750)
- PEAR1: single-cell sequencing (PMID 28457750)
- CDC34 (cell division cycle 34, ubiquitin conjugating enzyme): single-cell sequencing (PMID 28457750)
- COL6A2: single-cell sequencing (PMID 28457750)
- GEN1: single-cell sequencing (PMID 28457750)
- CNN2: single-cell sequencing (PMID 28457750)
- CNOT1: single-cell sequencing (PMID 28457750)
- ARPC1B: single-cell sequencing (PMID 28457750)
- GRAMD1A: single-cell sequencing (PMID 28457750)
- ELF1: single-cell sequencing (PMID 28457750)
- ARHGEF2: single-cell sequencing (PMID 28457750)
- EVA1B: single-cell sequencing (PMID 28457750)
- PIEZO2: single-cell sequencing (PMID 28457750)
- HDAC7: single-cell sequencing (PMID 28457750)
- SH2D3C: single-cell sequencing (PMID 28457750)
- KLF4: single-cell sequencing (PMID 28457750)
- HOXA5: single-cell sequencing (PMID 28457750)
